postsynaptic membrane assembly
Canis lupus familiaris, Gene Ontology annotations

The aggregation, arrangement and bonding together of a set of components to form a postsynaptic membrane, a specialized area of membrane facing the presynaptic membrane on the tip of the nerve ending and separated from it by a minute cleft (the synaptic cleft).

Identifier: GO:0097104
Synonyms: post-synaptic membrane assembly
Parent terms: is a postsynaptic membrane organization; is a membrane assembly; part of postsynapse assembly
Aspect: biological process
Evidence codes: IEA electronic annotation

Genes annotated directly (3):
- LRP4 (LDL receptor related protein 4): involved in, IEA
- NLGN1 (neuroligin 1): involved in, IEA
- NLGN2 (neuroligin 2): involved in, IEA
